Campylobacter lari: curated Gene Ontology annotations
Source: UniProt-GOA
Evidence codes: EXP inferred from experiment

symbiont-mediated perturbation of host actin cytoskeleton via actin polymerization (biological process, GO:0141033)
- cadF (OmpA-like domain-containing protein): involved in, EXP PMID:21999233
